MYCL (MYCL proto-oncogene, bHLH transcription factor)
Homo sapiens, ChEA3 tissue library, cervix

Content: genes co-expressed with the factor in samples of this tissue

Co-expressed genes (300):
NRG2, PRPH, CCM2L, TET1, ENHO, RGS5, FOXD3, KCNC2, RP11-89K11.1, CC2D2B, SMIM10L2B, OR8T1P, CH17-13I23.3, TP53TG3D, TMEM191A, SEPTIN7P6, ERICH3, KCNK4, FAM25G, CIDEC, MFAP3L, AC244489.1, GRM5, ERICH6, RP11-343C2.9,
RP11-322E11.6, AC093724.2, RP11-81A22.5, CSPG4P13, SMURF2P1, ADIRF, RAB6C-AS1, FAM86FP, KRTAP5-2, SMIM10L2A, TNNI3K, FXYD2, AP002884.2, TMEM61, PAX9, TMEM191B, TFF3, RPS21P4, RP1-302G2.5, TPBGL, TDH, ESRRAP2, FMO2, CAPN3, ABHD16A,
CFAP99, CFAP47, TBC1D26, RPL23AP51, UGT2B7, FAM90A2P, FAM90A1, REP15, RP11-23J9.7, CYP4F25P, SLC16A12, CTC-250P20.2, RP11-123K3.4, RP11-478C6.2, HOXA6, MIPEPP3, CH17-385C13.2, ITLN2, KCNJ10, RP11-403P17.5, ZCCHC12, NRXN1, CALCB, RP11-690I21.3, PTCHD3P1,
NOS2, TSSK1B, PRAC2, PLAC9, CYP4F24P, RP11-343C2.7, KRTDAP, TAS2R12P, THBS4, AC005779.2, NUS1P2, RP11-74M13.5, C14orf180, RBBP4P2, DEFB109D, RP11-307N16.6, CTD-2547E10.6, RAB44, LINC03124, RP11-182J1.14, RP11-266K4.1, RP11-73B2.6, MRPL35P3, CTB-16J4.1, SCGB2A2,
ADGRF5, AC213203.1, OR5BK1P, DSG1, RP11-369J21.13, ACR, RP11-402G3.5, SERGEF, DEFB109A, PGBD4P3, RP11-404P21.9, ZNF727, GRIFIN, GPAA1P1, CSPG4P5, MTTP, LINC02572, AC130709.1, RP11-15B24.3, BMS1P21, GUCY2C, OR5BT1P, RP11-301M17.1, CADM3, CAVIN2,
SAA2-SAA4, SSPOP, FAM238A, UGT2A3, ANTXRL, DLGAP2, RP11-96C23.11, MGAM2, RP11-206L10.8, AC055876.1, IGKJ2, ANTXRLP1, H3-7, CTD-2104P17.1, ACSM5P1, REG3A, PRSS2, MYBPC1, RP13-33H18.1, RSU1P3, ZNF705A, CCDC196, GJA5, CTD-2285G11.1, HCG22,
AC096579.13, PNOC, IGKJ1, FAM3D, UBE2Q2P6, RNF186, RP11-65B7.2, H3P4, FXYD6-FXYD2, TRGV1, TMEM238L, CEACAM20, LDC1P, FIGNL2, GPR79P, CRNN, MUC22, HMGN2P15, RFLNA, TRBV27, MYCN, OR52V1P, PARP4P3, PGAM2, MRPL42P4,
SPDYE18, RP11-553K23.2, RP11-236F9.2, RP11-433C9.3, CTD-2666L21.1, SIGLEC17P, FAM86KP, PPP1R2P2, RP11-795F19.5, DEFB109B, CLDN34, RP11-6B6.3, PTP4A1P6, AL365273.1, TEX26, ADH1A, FAM187B2P, AKAP17BP, RP1-131F15.2, OR2A1, CCDC179, RP11-613H2.1, RP11-141C7.2, FXYD6, AC016582.2,
IDSP1, HMGN2P35, SYT14P1, CDR1, SIGLEC6, AC090958.5, UBE2Q2P11, RPL13P6, RP11-403I13.9, RP11-522B15.6, KRT1, AC023908.1, SHISA6, PRSS51, RP11-113C12.4, RP11-166N6.3, RP11-382B18.5, AC131097.4, MUC3A, KRT18P60, ADH1C, RP11-741G21.1, MUCL3, TRIM26BP, ENDOU,
BP-2171C21.2, NTF3, RP11-481L19.3, OR7E101P, RP11-574E24.3, YWHAEP7, ABCB1, UBE2Q2P16, RP11-844P9.2, RAB40AL, ACSM5, DPYS, LINC02881, RP11-211N8.3, PPP1R2P1, WEE2, IGKJ4, RP4-809F18.1, RP11-885B4.2, ZNF729, DRC11L, GCSHP3, RP5-937E21.8, VPS11, IQUB,
HMGN2P38, RP11-303G3.6, RP11-508N22.9, CDX1, XKR7, ANKRD62P1, RP11-1036E20.7, TSPEAR, AC004381.8, LCE3D, RP11-119J18.1, ADAD2, LRCOL1, GLUD1P6, PFN1P3, RP11-1223D19.2, RP11-848G14.2, ACSM1, MS4A15, TTC36, TRGV2, PKHD1L1, RP11-402G3.3, PPP1R2B, PFN1P10,
STAB2, RP11-262H14.11, OR5BA1P, CTD-2207L17.1, RP11-100G15.10, RFPL1, PFN1P4, INHCAP, CTD-2313N18.7, FAM90A12, RP11-231C14.6, CYP2G1P, SPTLC1P1, SPINK7, GOLGA8M, ADAMTS19, ZP3RP, NUPR2, SAA1, NKX6-2, RP11-403I13.4, FEZF2, CA3, HMGB1P35, RP11-505K9.4
